GO Biological Process Annotations 2023
Organism: Homo sapiens
Source: Harmonizome
curated annotations of genes with biological processes

protein C-linked glycosylation via tryptophan: DPM3, DPY19L1, DPY19L2, DPY19L2P2, DPY19L3, DPY19L4
  The glycosylation of a carbon atom of a peptidyl-tryptophan residue. (Gene Ontology, GO_0018317)
regulation of autophagic cell death: ATG5, DAPK1, LAPTM5, TREM2
DN3 thymocyte differentiation: CCR6
purine deoxyribonucleoside diphosphate biosynthetic process: AK5, GUK1
  The chemical reactions and pathways resulting in the formation of purine deoxyribonucleoside diphosphate, a compound consisting of a purine base linked to a deoxyribose sugar esterified with diphosphate on the sugar. (Gene Ontology, GO_0009183)
positive regulation of hair follicle development: FST, NUMA1
  Any process that activates or increases the frequency, rate or extent of hair follicle development. (Gene Ontology, GO_0051798)
random inactivation of X chromosome: CDYL, RLIM
  Compensating for the two-fold variation in X-chromosome:autosome ratios between sexes by a global inactivation of all, or most of, the genes on either the paternal or maternal X-chromosome in the XX sex. (Gene Ontology, GO_0060816)
[4Fe-4S] cluster assembly: FDX2, FXN, ISCU, LYRM4
regulation of oocyte maturation: ASIC2, NPPC, SIRT2, WEE2
  Any process that modulates the frequency, rate or extent of oocyte maturation. (Gene Ontology, GO_1900193)
negative regulation of cilium-dependent cell motility: EPPIN, SEMG1
isopeptide cross-linking via N6-(L-isoglutamyl)-L-lysine: IVL
  The formation of an isopeptide cross-link between peptidyl-lysine and peptidyl-glutamine to produce N6-(L-isoglutamyl)-L-lysine. (Gene Ontology, GO_0018153)
positive regulation of neutrophil differentiation: EVI2B
  Any process that activates or increases the frequency, rate or extent of neutrophil differentiation. (Gene Ontology, GO_0045660)
colon epithelial cell migration: ARSB
  The orderly movement of a colonic epithelial cell from one site to another, often during the development of a multicellular organism. (Gene Ontology, GO_0061580)
myofibroblast contraction: EPDR1
glucosamine catabolic process: GNPDA1, GNPDA2
  The chemical reactions and pathways resulting in the breakdown of glucosamine (2-amino-2-deoxyglucopyranose), an aminodeoxysugar that occurs in combined form in chitin. (Gene Ontology, GO_0006043)
guanine biosynthetic process: HPRT1, PRTFDC1
  The chemical reactions and pathways resulting in the formation of guanine, 2-amino-6-hydroxypurine, a purine that is one of the five main bases found in nucleic acids and a component of a number of phosphorylated guanosine derivatives whose metabolic or regulatory functions are important. (Gene Ontology, GO_0046099)
positive regulation of glucagon secretion: AIMP1, FFAR4
  Any process that activates or increases the frequency, rate or extent of the regulated release of glucagon. (Gene Ontology, GO_0070094)
activation of phospholipase D activity: ARF4, ARL1, CCL5, GNA13
  Any process that initiates the activity of inactive phospholipase D. (Gene Ontology, GO_0031584)
Wnt receptor catabolic process: RNF43, ZNRF3
  The chemical reactions and pathways resulting in the breakdown of a Wnt receptor. Internalized Wnt receptors can be recycled to the plasma membrane or sorted to lysosomes for protein degradation. (Gene Ontology, GO_0038018)
nuclear envelope budding: WASHC4
regulation of glutamate receptor clustering: SHISA6, SHISA7
regulation of heat generation: PTGES, SLC27A1
  Any process that modulates the rate or extent of heat generation. (Gene Ontology, GO_0031650)
spindle checkpoint signaling: CHFR
  A cell cycle checkpoint that originates from the mitotic or meiotic spindle. (Gene Ontology, GO_0031577)
2'-deoxyribonucleotide metabolic process: RRM1, RRM2, RRM2B
  The chemical reactions and pathways involving a 2'-deoxyribonucleotide, a compound consisting of 2'-deoxyribonucleoside (a base linked to a 2'-deoxyribose sugar) esterified with a phosphate group at either the 3' or 5'-hydroxyl group of the sugar. (Gene Ontology, GO_0009394)
peptidyl-glutamine modification: IVL, NAA20, QPCT, QPCTL
  The modification of peptidyl-glutamine. (Gene Ontology, GO_0018199)
cell-cell signaling involved in cardiac conduction: CACNA1G, CASQ2, PKP2, RNF207, RYR2, TBX5
  Any process that mediates the transfer of information from one cell to another and contributes to the heart process that regulates cardiac muscle contraction; beginning with the generation of an action potential in the sinoatrial node and ending with regulation of contraction of the myocardium. (Gene Ontology, GO_0086019)
homogentisate metabolic process: FANCA
response to flavonoid: IP6K2
positive regulation of trophectodermal cell proliferation: IGF1
positive regulation of phospholipase A2 activity: AGTR1, ANG, AVPR1B, PLA2G1B, PLAA
  Any process that activates or increases the activity of the enzyme phospholipase A2. (Gene Ontology, GO_0032430)
dopaminergic neuron axon guidance: RYK
